Organism: Gallus gallus
Source: Gene Ontology annotations
Aspect: molecular function
Evidence codes: IEA electronic annotation

Genes annotated directly: enables, IEA (4):
- HIF1AN (hypoxia inducible factor 1 alpha subunit inhibitor)
- KIF21A (kinesin family member 21A)
- TERF1
- TNKS1BP1 (tankyrase 1 binding protein 1)

GO term: ankyrin repeat binding
Binding to an ankyrin repeat of a protein. Ankyrin repeats are tandemly repeated modules of about 33 amino acids; each repeat folds into a helix-loop-helix structure with a beta-hairpin/loop region projecting out from the helices at a 90-degree angle, and repeats stack to form an L-shaped structure.
Identifier: GO:0071532
Synonyms: ANK repeat binding
Parent terms: is a protein domain specific binding
